Thyroid_Abu-Khudir10_40genes
Homo sapiens, GeneSigDB

Table 1. The forty genes with the highest differential expression; Result of the expression array: the top twenty induced (upper panel) and top twenty repressed (lower panel) genes.

Tissue: Thyroid
Study organism: Human
Platform: Custom Oligo Array
Source paper: PMID 20976176, Table11

Genes (37):
- ABCA13 (ATP binding cassette subfamily A member 13)
- ACTA1 (actin alpha 1, skeletal muscle)
- ADA2 (adenosine deaminase 2)
- ATP2A1 (ATPase sarcoplasmic/endoplasmic reticulum Ca2+ transporting 1)
- CHGA (chromogranin A)
- CKM (creatine kinase, M-type)
- CYBB (cytochrome b-245 beta chain)
- EDN3 (endothelin 3)
- EEF1A2 (eukaryotic translation elongation factor 1 alpha 2)
- EGR1 (early growth response 1)
- ERP27 (endoplasmic reticulum protein 27)
- FOS (Fos proto-oncogene, AP-1 transcription factor subunit)
- FOSB (FosB proto-oncogene, AP-1 transcription factor subunit)
- GLIS3-AS1 (GLIS3 antisense RNA 1)
- GPNMB (glycoprotein nmb)
- GSTT1 (glutathione S-transferase theta 1)
- HADHA (hydroxyacyl-CoA dehydrogenase trifunctional multienzyme complex subunit alpha)
- HLA-DQA1 (major histocompatibility complex, class II, DQ alpha 1)
- HLA-DQB1 (major histocompatibility complex, class II, DQ beta 1)
- IGHG4 (immunoglobulin heavy constant gamma 4 (G4m marker))
- IGSF1 (immunoglobulin superfamily member 1)
- JCHAIN (joining chain of multimeric IgA and IgM)
- KLF4 (KLF transcription factor 4)
- LYZ (lysozyme)
- MS4A6A (membrane spanning 4-domains A6A)
- MYBPC1 (myosin binding protein C1)
- OTULINL (OTU deubiquitinase with linear linkage specificity like)
- PABPC1 (poly(A) binding protein cytoplasmic 1)
- PAX8 (paired box 8)
- PCSK2 (proprotein convertase subtilisin/kexin type 2)
- PRKCE (protein kinase C epsilon)
- RARRES1 (retinoic acid receptor responder 1)
- RASD1 (ras related dexamethasone induced 1)
- RNASE6 (ribonuclease A family member 6)
- SFRP2 (secreted frizzled related protein 2)
- TCAP (titin-cap)
- TNNC2 (troponin C2, fast skeletal type)
